GO term: CX3C chemokine receptor binding
Species: Sus scrofa
Database: Gene Ontology annotations
Description: Binding to a CX3C chemokine receptor.
Identifier: GO:0031737
Synonyms: fractalkine receptor binding
Parent terms: is a chemokine receptor binding
Aspect: molecular function
Evidence codes: IEA electronic annotation

Genes annotated directly (2):
- CCL26 (C-C motif chemokine ligand 26): enables, IEA
- CX3CR1 (C-X3-C motif chemokine receptor 1): enables, IEA
